TORC1 complex
Caenorhabditis elegans, Gene Ontology annotations

A protein complex that contains at least TOR (target of rapamycin) and Raptor (regulatory-associated protein of TOR), or orthologs of, in complex with other signaling components. Mediates the phosphorylation and activation of S6K. In Saccharomyces, the complex contains Kog1p, Lst8p, Tco89p, and either Tor1p or Tor2p.

Identifier: GO:0031931
Synonyms: nutrient sensitive complex; rapamycin and nutrient-sensitive TOR complex; TOR complex 1; TORC 1 complex; TORC1
Parent terms: is a TOR complex
Aspect: cellular component
Evidence codes: IBA biological aspect of ancestor; IEA electronic annotation; IPI physical interaction; ISS sequence or structural similarity

Genes annotated directly (2):
- let-363 (Target of rapamycin homolog): part of, IPI with daf-15 (part of ray precursor cell) PMID:21952218; IBA; IEA
- mlst-8 (Target of rapamycin complex subunit lst8): part of, IEA; ISS; IBA
